Gene set: Lung Injury
Species: Homo sapiens
Database: Harmonizome dataset CTD Gene-Disease Associations
Link: http://ctdbase.org/detail.go?type=disease&acc=MESH:D055370
Set type: disease
Association: gene-disease associations by manual literature curation
Measurement: association by literature curation

Genes (2373):
CYP1A1, TNF, TGFA, NGF, HMOX1, MME, PDGFD, FGF7, SIRT1, TNC, CCL2, CCL3, CCL4, ELF3, NTRK1, TNFRSF1A, IL6, TLR4, IL1B, CXCL8, NFKBIA, CDKN1A, NOS2, CAT, ICAM1,
CXCL1, CXCL2, SOD2, MAPK3, TGFB1, MMP9, MAPK1, TP53, MYC, SOD1, RELA, SERPINE1, BCL2, FOS, EGR1, CASP3, IL1A, PTGS2, BAX, GSR, JUN, IFNG, AKT1, IL10, CSF2,
HSPA1A, DDIT3, GCLC, IL4, CASP9, NQO1, NOS3, EGFR, NFE2L2, CCL5, COL1A1, EDN1, LCN2, MPO, ADM, TIMP1, NFKB1, HSPB1, CXCL10, PARP1, MMP2, MAPK8, ATF3, GADD45A, STAT3,
CD86, HSPA5, CH25H, ALB, STAT1, VCAM1, TXNRD1, F3, GSTM1, CCL11, FAS, IL18, VEGFA, CCL20, SPP1, CYP2E1, IL12B, DUSP1, SPHK1, CDKN1B, CD44, HSPA8, FOSL1, IER3, IL5,
CASP1, IL13, PLAU, GPX3, AGT, CEBPB, IGFBP3, CXCR4, BIRC3, ODC1, CXCL3, PLAUR, CASP8, NOX4, GSTP1, CAV1, FABP1, TLR2, GAPDH, MGST1, CYCS, CLU, GCLM, PPP1R15A, EGR2,
CCL7, NR4A1, S100A9, FN1, BCL2L1, CCL17, HSPD1, CCND1, ARG1, GSTM2, TNFAIP3, KLF4, RELB, POR, CD14, ARG2, SFTPB, JUNB, PTGS1, PPARA, SQSTM1, G6PD, ANGPTL4, VIM, PCNA,
SFTPD, FGF2, BIRC5, HIF1A, IL1RN, HSPA1B, PDK4, SOCS3, CYP1A2, SAA3P, HBEGF, CXCL5, CREB1, IGF1, SFTPA1, BHLHE40, C3, CCN2, FABP4, MMP3, GDF15, PRDX1, CXCL12, GJA1, ZFP36,
CCN1, INHBA, SRXN1, TFRC, PPARG, FKBP5, AMPD3, SLPI, SOD3, TPM1, CSF1, HSP90B1, BDNF, KDR, AREG, NCF1, TAC1, TNFSF10, SELP, XBP1, BNIP3, ATF4, CCNE1, S100A8, MAPK9,
LEP, LIF, CD36, THBS1, CXCL11, ATF2, CCR5, CASP7, FTH1, TGM2, ALDH2, SLC7A11, FASLG, RRM2, PHLDA1, ABCB1, ANXA1, TNFSF9, PPARGC1A, FOSL2, COL3A1, MT1A, CTSL, MT2A, NFIL3,
ABCC2, LDLR, MMP12, GSTA1, GADD45G, KLF6, NUPR1, SGK1, MIF, MAPT, CEBPD, APP, ID2, RAMP2, MMP1, DDIT4, UCP2, PER1, LBP, BECN1, CREM, CALCRL, CXCL16, CYBA, PLIN2,
IL2, ANXA5, TNFRSF10B, MAPK14, CP, NR3C1, CYP1B1, TXN, HPGD, CD83, DNAJB1, XRCC1, UCP1, MMP14, GPX1, PLTP, FASN, SCGB1A1, MTOR, DUSP5, NDRG1, IL33R, NR1D1, IL1R2, IRF1,
LOX, ACTA2, NCF2, MAPK10, MAP2K1, CTSB, CYP2F1, MAP3K5, LGALS3, CSF1R, PHLDA2, ACTB, DNAJA1, PDGFB, H2AX, PON1, CD40, TIMP2, MUC5AC, SRGN, SERPINA3, GPX2, S100A4, COL1A2, NTRK2,
CDH13, MCL1, KLF2, TNFRSF1B, GADD45B, BCL2L11, PRDX6, LITAF, IFIT1, ABCC1, NOS1, TXNIP, CSF3, ACADM, CCL22, ANKRD1, MAP1LC3B, TNFRSF12A, EDNRB, HMGB1, TAGLN, AQP1, CASP4, LHB, TUBA1A,
SELE, SRC, GSTA3, SNCA, BID, ELN, SLC3A2, THBD, CKS2, CX3CR1, IRS2, LDHB, CCNA2, CLDN1, TRIB3, KRAS, EDNRA, PIK3R1, MYD88, CX3CL1, MT3, PLAT, TOP2A, ALDH3A1, HSPA9,
FST, FABP3, APOE, MAFF, FABP5, SOCS1, FCGR2A, PLA2G4A, ENO3, RCAN1, SLC11A2, CCL19, SCD, CDC20, CDC25B, TGFB3, CCNB1, ETS2, SDC2, ARNT, ALDH1A1, RGS16, CANX, GSN, CCNG1,
AKR1B10, CDK1, CHI3L1, RND3, MAP3K6, MDM2, GSTA4, ID1, ACSL1, NFKBIZ, SPON1, IRS1, AGER, ALOX5, CNN1, CDH1, GBP2, CCNB2, ADRB2, RGS4, COL5A3, GSK3B, CTNNB1, NFKB2, HSPE1,
FBXO32, CALCA, PRKCA, CYP2B6, SLC2A3, CFB, TSPAN7, GSTT1, HERPUD1, PECAM1, CRYAB, CTH, FETUB, CD93, PCK1, AHR, CD68, GUCY1B1, LMCD1, HMGCR, IGFBP1, TJP1, BTG2, HMGCS1, PDGFA,
COL4A1, ABCC3, GPT, UGT1A6, GNAI2, PTPRC, RPS6, AGTR1, TF, PMAIP1, GEM, NAV2, MARCKS, XDH, BAG3, ATP2A2, CTSD, OGG1, ATP5F1B, RPS6KB1, BCL3, GLUL, MGST2, FLNC, BMP6,
RNF6, RPS6KA2, ACO2, MYH7, TIMP3, VLDLR, DDC, CDCA8, ANXA2, ADIPOQ, PF4, HSF1, ADIPOR2, UBD, DBP, CHUK, FBLIM1, ST13, GZMA, ABCG2, MAP2K2, BIRC2, TH, VNN1, OLR1,
LPIN1, COPE, SEMA4D, CCR2, CFLAR, ORM1, ERCC1, TSC22D3, SYP, MEF2C, NFKBIE, PLA1A, IRAK2, PDGFRA, CCND3, MTHFD2, ETS1, COMT, ABCA1, IFRD1, CITED2, KIF22, ALOX5AP, WT1, LMNA,
PRC1, IGFBP6, ISG15, PCDH7, APLN, DIO2, CLEC3B, ME1, EEF2, ESD, MSN, EIF4EBP1, SESN1, FCGR2B, IDI1, SIRPA, GSTA2, CRP, NCF4, GCH1, NR1I3, MKI67, HSPB8, DGAT2, EIF2A,
CYP3A4, NOCT, SPON2, TK1, FLT1, IKBKB, AQP3, NR4A2, PGD, EPHX1, LAMA5, TIPARP, CDK2, BMP4, E2F1, CHKA, IER5, PRMT1, IFIT2, CYP11A1, FOXO3, KLF5, ADAMTS1, FYN, PTGIS,
BAD, SP1, GSTM3, CHEK1, MT1X, VEGFC, CAPN2, TIMM17A, IGFBP5, P4HA1, ATF6, CPT1B, PRNP, IFI16, FPR2, IL11, ABCG1, SLC20A1, EP300, NPPA, PROCR, PRKAA2, ISG20, IL17A, RB1,
PDGFRB, CASP2, SFRP2, PGF, NKD2, IDH1, AIFM1, HSP90AA1, CPE, OSMR, FMO5, RGS2, PSAT1, LTF, DLL1, SLFN12L, CASP6, CKS1B, SLC7A1, DCN, C1QA, RAD51, CXCL9, ATP1B1, ITGA1,
BMAL1, IL23A, H1-10, TEK, HLA-DRB5, IL4I1, CD28, RIGI, CD151, MARCKSL1, APEX1, H1-2, ALAS2, CYBB, RAC1, S1PR1, RUNX1, JAK2, CLCA1, CD274, NTRK3, REG3G, PTPRG, HMOX2, CEBPA,
GHR, ATP1A1, THRSP, ACACB, FGF9, ENC1, PLK2, CSF2RB, KCNK1, MANF, RAF1, HPRT1, EPAS1, IKBKG, LILRB4, CD80, ENPP2, PDE4B, KLF15, NCAPD2, CCR1, SEC14L3, HMGB2, ELOVL6, KRT8,
IFIT3, FBLN2, EBI3, HSPA4, AQP4, C1QB, B2M, DNAJB9, INSIG1, LRAT, STEAP4, PTX3, AKAP12, BRCA1, NAMPT, CAPN1, LY96, HSD17B12, FBLN5, SLC40A1, IGSF6, CLPX, PLIN4, QPRT, ATP5F1A,
CDKN1C, TSC22D1, PTTG1, FMO1, SEMA4A, LRRC26, CTSK, SFN, EIF5, ACP5, CFTR, SELL, MMP13, GPC1, NID1, DMBT1, MMP8, UBB, BCL10, ENO1, CCND2, ITGAX, RBPMS, IL12A, PDIA3,
HGF, KCNE4, FGD5, FGFR2, MGMT, DES, ANXA4, PXDN, JCHAIN, CD8A, LOXL1, SFTPC, BCL6, PFKFB3, NME1, SQLE, IL1R1, PRDX2, ADORA3, EMP1, CSF3R, SCARB1, STC2, MB, USP18,
ANXA6, CYP2S1, IGF1R, AKT2, MALT1, TCF7, AIF1, H3-3B, ANGPT2, HAMP, GPNMB, NR4A3, HSPA2, ATP1A2, BACH1, TNFAIP2, PLD3, FGR, KLF7, COL15A1, DKK1, GDNF, STAR, PLK4, RBM3,
CALR, TGFBR2, SOCS2, GATA3, COL14A1, GCGR, HSPH1, CD276, SFRP1, IL13RA1, MT1G, LAMP2, NR2F1, TOB1, COQ8A, PRKCD, LDHA, PHGDH, P4HB, GRN, IL6ST, PER2, SLC30A1, SERPINH1, HADH,
EEF1G, DCLK1, NINJ1, SLC16A3, CDK4, CCR7, CPS1, CSRNP1, TFR2, FGD4, DEFB1, FAM13A, PKM, GFAP, PRKCB, ECH1, GUSB, ITGB1, ERCC4, SMAD1, CLIC4, TRAF1, ACTG2, ANLN, ADORA2B,
TNFRSF11B, PDK1, MAP2K6, F2, ABCC4, PTP4A1, MSH2, STBD1, CCN4, PYCR1, DNAJB4, MX1, CES3, APCS, TYMS, ID3, MCM5, IL4R, MALAT1, SAA1, SERPINB1, ADRM1, KRT19, PIM1, MAPKAPK2,
TGM1, LCK, PSMC5, TNFAIP6, SNTA1, RXRA, OGN, SERPINB2, FGG, NPPB, SCD5, COL5A1, IL33, MAP2K4, SLC39A14, PLK3, CA3, ADH1A, IL3, IL7R, HIPK2, MFGE8, UCP3, CD47, SLC6A12,
SLC47A1, NEK6, KITLG, PIGR, GABARAPL1, CYP3A5, DNMT1, ACTC1, MXD1, PLSCR2, MST1R, FRAS1, HILPDA, PLXNA2, DNAJA4, CYP24A1, TNFRSF9, PML, OSGIN1, PNPLA2, HDAC1, LYN, S100A11, BTG1, SSR1,
CCR6, LIMS2, CD79A, SYNPO2, G0S2, FSHB, MMP10, ATF5, RRAD, SPTAN1, CHEK2, SLC2A4, RRAS, SAA2, TGFB2, SLCO2B1, MGP, OCLN, B4GALT5, CLEC4E, EGLN3, SDAD1, FGF21, PTGR1, SKIL,
NID2, MSLN, UBE2B, BLNK, TYROBP, LGALS1, UBE2C, SLC10A1, CISH, CDO1, WNT5A, VCAN, VGF, FXYD5, SERTAD1, VAT1, GBP1, MAFB, VCL, NDRG2, DUSP4, APLNR, SLC46A3, CD5, EIF2AK3,
SLC22A1, CYP4B1, CKM, HSP90AB1, A2M, GOT1, COTL1, PGK1, ITGA5, PLA2G7, NES, IRF7, PSMB6, FSCN1, COL8A1, CD4, IL16, CYP2C8, CKMT2, RAB3IL1, NOXO1, STAT5A, NREP, F2R, INS,
ACSS2, NET1, LRG1, SOX11, BHLHE41, PRDX3, SFPQ, HMGCS2, FOSB, GNAS, ITGAE, FBN1, COL18A1, MVD, PTPRCAP, HRAS, FCER1G, RIPK1, YWHAH, CCL8, SOX18, ALOX12, OAT, GLRX, BMP2,
SREBF1, RGS1, BASP1, FDFT1, CCNC, MT-CO2, DUSP2, RRM1, TCF4, CHAC1, ACTG1, SLC1A3, ADCY3, XIST, ARHGAP24, XIAP, EREG, PYCARD, GPAM, SERINC3, DKC1, CCNL1, HEY1, FBP1, PDIA4,
NPTXR, EIF1AX, IRF4, PI4K2B, COX5B, RRAS2, G6PC1, ASS1, TACR1, BNIP3L, PLCB1, TRPA1, NBN, GPAT3, MRC1, IL2RB, PPARD, CYP7A1, ATOSA, APOBEC1, RAD17, HK2, NTF3, SELENBP1, RXRG,
PSMD12, CAST, RHOC, TRAF6, GBE1, CD9, ADRB3, HLA-A, PLA2G2C, TRNP1, LPL, RPS6KA4, IGFBP4, PLCG1, ALDOC, EPOR, KLK6, NCAPG2, C5AR1, PDLIM7, SEPTIN4, ATP6V1A, TIFA, KL, EPSTI1,
HSD11B1, ESR1, MAFK, SIK1, CSRP3, IVNS1ABP, TUBB2B, RUNX2, BCL2A1, TGFBI, RPS12, ITIH5, CLCN5, IFNAR2, TREM2, COL4A6, CFI, CIDEC, PAFAH1B1, RPS6KA1, ASPH, IFITM1, BPIFA1, TGFBR1, IGFBP7,
PLSCR1, PPL, MELK, ATG5, ICAM2, GJA5, RPL21, EPO, CYP17A1, RBP1, NUSAP1, PTK2, BBC3, BCLAF1, LAMB3, LGALS3BP, TCF19, BUB1, KRT18, SH3GLB1, OSM, ZBP1, BCL6B, GMDS, ATP6V0D2,
VASN, PDCD4, PRKAA1, NPR3, TLR3, MUC16, IRGM, LTB4R, SH2D5, KLRD1, CLEC6A, GAP43, APOB, DUSP6, TUBB, IL7, PLD1, PPID, PMS2, JAM2, PTGES, KEAP1, TBXA2R, NOX1, CD63,
TCP1, ASNS, VIPR1, KCNB1, EHD1, COX7A1, TAX1BP1, COX8BP, SH3BP5, LY6D, SLAMF9, HPX, MAL, LPAR1, PSMB4, TNFRSF10A, CDKN3, ANXA3, MLH1, ANGPT1, UNG, PCYOX1, S1PR2, EFHD2, ADAM17,
PSAP, OGDH, TUBB2A, AVPR1A, IGFBP2, SLC2A1, IL18RAP, LUC7L2, ACVR1B, PI16, MAPKAPK3, HEXA, RIT1, GNAI3, TRIM63, PTPN11, GSTZ1, HSD17B7, DUSP10, S100A6, PODN, NPY, HNF4A, KRT17, NFAT5,
NOL3, LIPE, ID4, FMO3, MARCO, PARD3, TP53INP1, PRDM1, C1QC, SRPK2, ADORA2A, SLC1A2, BAK1, MAP2K3, SERPINE2, TNNI3, AHNAK, TSPYL2, HLA-E, CD19, PKNOX2, FOXO1, ALPL, APOA1, SULT1A1,
PTEN, SEMA5A, TNFSF12, GOLGA4, COL6A1, APOD, ECE1, ERP29, MUC1, CRAT, PARK7, HNRNPA2B1, ALDOA, RNASE4, GUCY1A1, HRH1, GRK3, TMEM158, TEF, ACP3, MYH11, CXCL13, PDE4A, IGSF3, IL3RA,
RFLNB, AKAP7, PHLDA3, TUBB6, NFIB, NRP1, MCM2, MSMO1, FDPS, DPYD, NR1D2, YWHAE, AKR1B1, SMAD6, TYRO3, TANK, PSEN2, SHC1, MBD1, TLR1, ESR2, SPC25, FKBP1B, CD53, AGPAT3,
ESM1, ZYX, AURKA, EIF2S1, CDCA3, ANPEP, UPP1, REL, ECT2, DECR1, NOTCH1, EMB, ZFYVE21, ACBD3, PRRX2, MEST, VIPR2, SLC15A3, LTC4S, RAD54L, CMPK2, TFDP2, ESCO2, ITGAV, INSR,
CBR1, CIRBP, LAMC2, ACSL4, MYH6, GRIN2B, EEF1A2, CD52, PLAA, TNFSF4, RDH11, FGL1, DNAJC3, TLR7, PPM1B, ITGB2, CPT1A, ATM, POU5F1, SDC1, ARF5, TEX261, FOXF1, SLC16A1, CSGALNACT1,
BCAN, LDB2, SULF1, FZD4, TRIB2, SLCO3A1, CCR3, SLAMF8, PPP3CA, CCNA1, SLC27A2, CD40LG, RACGAP1, CLDN4, PROM1, CSTB, RBL2, XRCC6, HNRNPA3, BBOX1, SLC29A1, FBXO30, PLPP1, TTN, ACE,
B9D1, CDH16, CHL1, NRAP, MAF, RBP4, DHRS3, KIF23, AKR1C3, HCAR2, CDKN2D, BMF, SLC38A2, PON2, ADA, LTA, ADORA1, PBK, RGN, GSDME, RIN1, SLC6A11, IFI44, PMEPA1, TICAM1,
RHOU, FIGNL1, OASL, GDF10, CAPRIN1, ATP2B2, SEMA7A, CD2, SPARC, CTSS, CFL1, PROC, H6PD, PPIB, SLC7A7, GPRC5A, RDX, CREBBP, DUSP8, STAT4, PTGDS, CPT2, EFNA1, JUND, KCNA4,
RASGRP2, MAP4K1, ARID5A, MYL4, CFAP57, PRKAR2B, CTSC, MKNK2, PDHB, MAP3K7, SRSF5, LIPC, SLCO4A1, MASP1, MT1H, ELL2, CRISPLD2, IL6R, ACSL6, FADS1, ADCY8, PDZRN3, IRAG2, SAT1, STX1B,
SELENOK, CLEC4D, CTTNBP2NL, PLEK, MRGPRF, FGF1, CD177, AGXT, PLA2G2A, NFKBIB, NRP2, IFNB1, RPLP0, TREX1, SOX9, SORBS1, RFC5, AGR2, SHMT2, GINS1, EGF, C1S, PRKCE, KCNJ8, RPS27L,
HLA-DMB, ZC3H12A, S100A14, GALNT15, ACAA2, TPM3, HAL, PENK, TRPV1, SLC23A2, ENDOG, SKP2, MT1F, CDC25A, PDLIM1, GAS6, BOK, DPYSL2, BSG, CELF2, CHORDC1, STAT2, PDE4D, SMAD3, EZR,
AKR1A1, FYB1, PILRA, PTPN14, SLC66A3, ARPC4, CELSR1, S100A3, TM6SF1, RHOA, PTAFR, ISYNA1, PFKL, ADH7, FANCD2, VTN, GLA, HPSE, BGN, ACO1, KIT, ACHE, MED1, CCT2, SPDL1,
LOXL2, SULT1D1P, GDI2, NUAK2, PLCB3, FKBP10, EEF1A1, GSTO1, GJB1, JAG1, ACACA, TERT, TXNL1, ACOX2, PTPN6, AHSG, SLC25A25, SLC27A1, TDO2, BCAR1, EIF2AK2, MCM4, ERN1, PMP22, TLE5,
FUS, FAF1, SORT1, FCHSD2, CDH11, TCF21, BMP2K, REEP3, CD38, RTP4, TNFAIP8, PDYN, EHD2, SRSF2, CDKN2C, FMO2, CHRNB3, NOVA2, MECOM, NCKAP5, POGLUT3, JAK1, SLC7A5, DPP4, RGS5,
AK2, EFEMP1, PDE4DIP, CCN5, P2RY2, ENO2, SLC1A6, HLA-DQB1, SSRP1, HIF3A, LIMK1, CCRL2, PPP2R5C, MLPH, ITGA4, ACKR3, ADK, USP2, FADD, CDKN2B, MGLL, ORM2, CCKBR, SHCBP1, SNAP25,
DLD, PSMC4, ASF1B, C5, SLC14A2, HLA-DMA, EIF4G3, FAR1, SLA, FNDC4, IL32, NFE2, MATK, MSH3, CYP7B1, DHCR24, P2RX7, GNB1, AOC1, FBLN1, IRAK1, IER2, SRM, SLC22A5, CYP26A1,
CCNG2, KLF9, NDUFA13, TNRC6A, EPN2, CREB5, PBX2, SLC44A1, RBM5, CNN2, ATG12, DPEP1, ADAMTS4, CMA1, PSMB8, EPHA2, ITGB5, COL5A2, SHH, POLA1, MYH10, MAOA, MCAM, SULF2, DFFA,
SLC6A9, HHEX, NMI, NPTX1, TNFSF13, EHD4, PTPRR, OAS2, SRRM2, TIMP4, EHBP1, CLIP4, XIRP1, CNIH3, CYP26B1, PVR, RSAD2, CIDEA, UBE2T, PPARGC1B, BDKRB1, AHRR, ALDH1B1, CD69, HAS2,
S100P, FLRT2, CTSZ, FGF12, FOXJ1, TMEM140, ELK3, FCGRT, ESPN, COQ10B, PIM3, LPCAT3, FXR1, UBE3A, UPF3B, EVL, HBB, TTC5, TTR, MECP2, CDC6, AR, NFIX, GAMT, TFPI2,
SLC6A6, HTRA1, BCL2L15, PNLIP, CYP19A1, ALYREF, MRPS18B, CSF2RA, NPAS2, CLEC2D, ACAD9, POLR1B, FARSB, EPHB2, CHRNB1, TIMM9, CYTIP, TBX21, LTBP4, CD70, HEY2, AKR1C2, ERBB2, ITGA2, CGA,
SLC22A4, TPX2, PTMA, TRIP13, FTL, NR1H3, LSS, ITPR1, FGA, RFC3, NEDD4L, KIF1B, GMNN, HOMER1, NUCLEOLIN, IFNGR1, PMS1, PIMREG, AARS1, SLC31A2, PLA2G1B, ACVRL1, TGOLN2, CLEC10A, CAVIN1,
LEPR, MCM6, IL24, TXN2, F2RL1, HSPA1L, ALDH1A3, LTB, THRA, GGT1, GSS, CDKL5, ARL11, CHD3, CPNE5, CD72, CTSE, GALK1, NPL, FBXO9, CYP3A7, TFF2, PSMB5, MAP7, IL13RA2,
ARHGEF2, PLOD2, SORD, ECHS1, SPAG9, XPA, TJP3, RTN4, TENT5A, KLF13, RAD18, CDH2, GPX4, LIG1, MAP3K8, PGAM1, COX4I1, MBP, ARL4D, DNAJB11, ZBTB10, FANCC, STEAP1, PRICKLE1, BMI1,
DAB2, KRT10, BIK, VASP, NRG1, CACTIN, NR1I2, MRC2, GPR65, SCUBE2, MS4A1, HAVCR2, PRPF39, KHDRBS3, PITPNM2, ALAS1, CCNE2, IL15, FHL2, GNB2, ATP2B1, DAG1, TRAF3, CTPS1, GNAO1,
MACF1, IKBKE, ARF6, PAK3, MBNL1, HEBP2, SLC22A8, HSPA4L, ALCAM, EXO1, EGR4, ARAF, CADPS2, PDPN, MYL1, LGALS2, S100A1, XAF1, NDUFAB1, C2, ITPR2, LPIN2, ALAD, NEK2, RASSF1,
F7, SLC1A5, GSAP, ARTN, SAMSN1, DUOX1, CD8B, B3GALNT2, WSCD1, SULT2A1, SPOP, AKR1C1, NR1H4, RORA, ARID5B, GMFB, PSMA6, HPGDS, KCTD12, RARRES2, SARDH, TRPV2, SLC26A4, DLK1, BST2,
SLC2A2, PHIP, TAP1, SLC4A2, ILF3, UBA52, TSLP, SLC7A8, GALE, SLC38A4, IL2RG, P4HA2, NRTN, ACOT7, KCND2, TNFRSF11A, PROS1, ASPM, NRF1, LCAT, MIR150, ACOD1, PTTG1IP, WNT9A, ICOS,
NPRL3, NOL6, GUCY1A2, RARB, EDIL3, KCNJ10, GPR176, MYCT1, DEGS2, PDIA2, TYMP, PIR, FOXM1, ZFAND2A, KPNA2, ACOT1, PDGFC, CAVIN2, ECM1, TCN2, PFKFB4, LTBR, PTGFR, NUDT7, KDM3A,
GAS5, ETFDH, DBI, SNAI1, BMP7, FKBP4, PRL, CDK6, VAV3, MAP4, LTA4H, DAPK3, CST6, ATP5F1D, LAMP1, SLC19A2, EI24, KIF11, HACL1, CD74, PSIP1, CACNA1A, ALS2, GFRA2, GLS2,
PCOLCE, CGREF1, ERRFI1, MSH6, RCAN2, EFNB1, EFHD1, AHNAK2, LPCAT2, CERS4, MGAT3, SCTR, MAP4K2, PKP3, CPPED1, NPNT, TPRA1, FNDC1, PDCD1, AGFG2, DLL4, PARP12, PTPRB, VWF, NEDD9,
UBC, HDC, MEOX2, ITGAL, NBL1, INMT, USP14, RGCC, SLC11A1, ADAM8, UBE2L6, SLC13A2, MMD, HTR4, NABP1, TRPV6, HPCAL1, NFE2L1, ELK1, TUBB3, TNNT2, CYP2D6, TRIM23, KIFC2, KIF21B,
EGLN2, MAP3K2, MYL3, UGCG, PNOC, KIF2C, TUBB1, GAL, CSGALNACT2, KCTD14, PRIM2, ATAD2, IREB2, LAMP3, RIOK3, CHRDL1, CTTN, ELMOD3, ITIH4, PLAAT3, MYO1F, SUSD2, FGL2, PLCB4, DLC1,
MYO5A, LMNB1, TFAM, GRIA1, CA2, LGMN, PINK1, IFIH1, EIF3A, LGALS8, BMP1, FDX1, TGFBR3, RUNX3, HIVEP1, CYP51A1, ABCB11, CLEC4G, UHRF1, RAD50, IL36G, PCK2, ARC, FAM167B, CLEC1A,
ZKSCAN8, TP53BP2, LAIR1, PREX1, NRDC, THRAP3, PIP5K1A, HSD11B2, SYNM, MET, MS4A6A, EID1, MRPL33, MMP7, BDKRB2, NLRP3, MPG, NOTCH3, FANCI, COL6A2, ABHD4, DHRS2, MDM4, SPRR1A, ARPC1B,
SERBP1, ST3GAL1, TNNC1, EPHX2, UGDH, TAT, ADRB1, CASP10, GCNT2, GLIPR1, MAP4K4, IFI27, TPP1, TTPA, TPM2, CMBL, RBBP6, PTMS, NFIC, TMPO, GJB2, GSTM5, F2RL3, NDEL1, NDUFA9,
MED17, LTBP3, STK25, NCAPD3, EMG1, QSOX1, CHPT1, ARHGDIB, IFNGR2, PTK2B, CYP2C9, ACTN1, DDB2, ALDH1L1, IL10RA, FLCN, HIGD1A, FBN2, DNAJA2, SUCLG1, GSTT2, CXCR6, CDKN2A, EPB41L3, AKR1E2,
WNT1, CD27, USP36, FOXG1, CD109, NT5C2, TXNDC5, LRRC8C, WDPCP, TRIP10, PAN2, GLB1L2, BPIFB1, POPDC2, INHBE, FZD2, CRH, CCT5, AZIN1, PC, TRIM2, H19, ANKRD12, NIBAN1, MDH2,
LSP1, NCOA2, DAPK1, HP, ITGAM, POMC, AMACR, HNRNPH1, RAC2, GRPEL1, PRODH, ASPA, NME2, SPINK5, MTSS1, UBA1, UPF2, PREB, H2AJ, ACAD11, COL12A1, IGF2BP2, RAB24, SLC16A11, ZDHHC14,
LYPLAL1, GBP3, RIN3, CIB2, NPM1, DIO3, CNN3, ANP32A, CEP55, EIF4A2, AFP, NR3C2, MS4A7, HSF2, CD22, SCIN, MCOLN2, PARM1, CCDC88A, MBD3, GNPDA1, RMND5A, ABCB10, PES1, SFTPA2,
PLCD3, TEAD4, FGFR1OP2, FNDC5, PFAS, KBTBD11, C1QTNF5, HEYL, SERPINB5, HOXA1, ITGB3, PLS3, RAMP1, GAS1, DMC1, DST, MUCL1, EIF4A1, IRF9, TXNRD2, LGI2, BUB1B, PIK3CA, CDCA5, BCL2L2,
IHH, PEX11A, ZFP36L2, MX2, PNRC1, SOX2, SULT1B1, TPI1, RAB15, CD3E, BEX1, SIPA1L2, RAPGEF3, ERG, HCLS1, SCRN1, WDR45, POLK, SLC25A24, VAMP4, FOLR2, NOD1, SOX13, PRICKLE2, RNF213,
SOX5, FPR1, BBS9, PAK6, SDCBP2, ZBTB16, MTF1, CD24, OLFML3, DNAJB6, KIF20B, CSRP2, GINS2, PLK1, TSPO, CNR1, AKR7A2, CTSH, OGT, IGFALS, SOX17, H1-0, RPS19, PA2G4, MDK,
CERT1, CCNI, STX6, GCK, MXRA8, FBXL20, NRIP3, BUB3, KLF3, PGM2, IL18R1, SNAP29, ATP6V0E2, SRSF7, AMHR2, LAMTOR2, EMILIN2, CAPN6, RCC2, HTR1F, SLC35C1, CALHM6, CD59, GRB10, DIABLO,
DBNDD1, CAPG, NQO2, UPK1A, MTUS1, CXCL17, CES1, EHHADH, PLBD1, FOXP1, TBXAS1, TLN1, SLC16A6, GRB2, LAT, GLIPR2, HERC5, KLK8, STT3A, GTSE1, MRPL49, GSTO2, ANXA8, CILK1, SP4,
TNS1, JADE1, PRRC2C, ULK1, MPZL2, FGB, SMAD2, PSMB3, PCSK9, CDCA2, TRADD, DEPP1, SPAG5, LUM, SELENOP, IL2RA, APOA4, ALG2, GP1BB, CMTM6, KANK1, HIPK3, CACNB3, XCL1, HYAL1,
SCARA5, NDUFS2, NAIP, SAMD9L, BST1, CFP, FLRT3, TMBIM1, PTRH1, PFKFB2, CCT8, EPC1, HEATR1, METRNL, PRKAG2, DEPTOR, MSR1, MT1E, CLK1, SNAI2, KYNU, SRSF1, TNFRSF19, MAP3K7CL, GPR84,
ADAMTS8, DNAH9, PDCD1LG2, POLDIP3, TLCD2, VPREB3, SIGLEC1, DNALI1, CDC40, B3GNT3, CRCT1, CCDC141, PSMA4, FOXA2, CSK, BAG1, PSRC1, RPL12, PTGES2, CDH22, FJX1, KRT16, ACSM1, UBR2, RBM33,
KCNJ4, RRAGD, PTP4A3, PABPC4, ART3, HLA-DQA1, MYL7, SP5, RHPN2, ASPG, DOCK4, AGTRAP, PCOLCE2, IL9, FMOD, ABCD3, TSC2, CAMK2B, SMOX, HMGA2, PRSS23, PTGER2, DHCR7
